Organism: Danio rerio
Source: ZFIN single-gene phenotypes, by affected structure or process
Aspect: zebrafish anatomy

Genes whose perturbation gives this phenotype (2):
- gdf5 (growth differentiation factor 5): (truncated) gdf5<uu3703/uu3703> (AB) ZDB-PUB-210710-11; (deformed) gdf5<uu3703/uu3703> (AB) ZDB-PUB-210710-11
- chd7 (chromodomain helicase DNA binding protein 7): (decreased size) AB + MO1-chd7 ZDB-PUB-120301-9

Phenotype: hemal spine
Hemal spines are extensions of hemal arches in the ventral skeletogenous septum of the caudal region.
Identifier: ZFA:0001364
Synonyms: haemal spine
Parent terms: is a endochondral bone; part of hemal arch
